Organism: Homo sapiens
Source: Probes & Drugs

Targets (6):
- CAWG_05553: cellular pActivity 5.7
- FBXO3 (F-box protein 3): biochemical pActivity 4.5
- HKDC1 (hexokinase domain containing 1): biochemical pActivity 4.88
- L3MBTL1 (L3MBTL histone methyl-lysine binding protein 1): biochemical pActivity 4.45
- PDLIM7 (PDZ and LIM domain 7): cellular pActivity 5.14
- RORC (RAR related orphan receptor C): biochemical pActivity 5.6

Compound: PD227276
